Organism: Rattus norvegicus
Source: Gene Ontology annotations
Aspect: biological process
Evidence codes: IEA electronic annotation; ISO sequence orthology; ISS sequence or structural similarity

Genes annotated directly (1):
- Lhx1 (LIM homeobox 1): involved in, ISS; IEA; ISO

Further genes annotated to more specific terms (11):
- Six2 (SIX homeobox 2)
- Ctnnb1 (catenin beta 1)
- Wnt4 (Wnt family member 4)
- Pax8 (paired box 8)
- Kif26b (kinesin family member 26B)
- Gdnf (glial cell derived neurotrophic factor)
- Fmn1 (formin 1)
- Grem1 (gremlin 1, DAN family BMP antagonist)
- Pax2 (paired box 2)
- Smo (smoothened, frizzled class receptor)
- Sall1 (spalt-like transcription factor 1)

GO term: renal vesicle morphogenesis
The process in which the anatomical structures of the renal vesicle are generated and organized. The renal vesicle is the primordial structure of the nephron epithelium, and is formed by the condensation of mesenchymal cells.
Identifier: GO:0072077
Parent terms: is a morphogenesis of an epithelium; part of renal vesicle development; part of nephron epithelium morphogenesis
Child terms with annotated genes: renal vesicle formation (6); metanephric renal vesicle morphogenesis (10)
